Organism: Homo sapiens
Source: ChEA3, ARCHS4 co-expression library
Content: the 300 genes whose expression follows the factor's most closely across public RNA-seq samples

Co-expressed genes (300):
FUT2BP, MED25, TBC1D10B, EPN1, RARA, AP2A1, CAMTA2, GTF2IP20, PLPPR2, MNT, ZNF865, SLC12A9, TNK2, SLFNL1, MAP2K7, PHOSPHO1, FAM157A, CSNK1D, TSSK6, FBRS, RASGRP4, FBXO44, ACSBG2, WDTC1, TSSK2,
TRIM41, MBOAT7, ATP6V0C, C5AR2, SMCP, ZNF646, NFAM1, PCSK4, SPATA3, FZR1, EME2, UBQLN3, MGRN1, RABL6, MAU2, CIC, GPR137, CIMAP1D, ZNF467, RPL12P40, MAP3K10, VPS9D1, ANKRD13D, ST3GAL2, BTBD2,
PPP1R12C, YPEL3, TNRC18, SBNO2, GSK3A, TIGD5, NLRP12, ABTB1, MAPK8IP3, RPSAP6, CXCR1, FFAR2, DYRK1B, FOXO6, SCAMP4, GLT1D1, MMP25, RFX1, EVI5L, TCP11, LILRA5, DGKZ, PRR30, LILRA2, PLEKHH3,
MAP3K11, TPPP2, ADGRG3, STK11, PPDPF, CEACAM3, RAB26, BRICD5, MEFV, MYH7B, ZFTRAF1, TSSK1B, SPI1, ZDHHC18, FSCB, TMEM191C, GOLGA6L22, ZNF276, VN1R32P, CIMAP1B, PRNT, TSC2, WAS, UBALD1, MYO1F,
TSPAN16, GOLGA6L7, GNB2, SECTM1, NUMBL, DMPK, BPIFA3, SMKR1, RPS20P31, PANX2, PROSER3, ULK1, PGK2, MS4A14, SPPL2C, LRCH4, CACTIN, SPIRE2, ACTRT2, STPG3, FPR1, MAP1S, CCDC57, ZBTB7B, FLYWCH1,
CXCR2, FBRSL1, ARRB2, UBXN6, DNASE1L2, ITPK1, WFIKKN1, DOK3, R3HDM4, LRRC25, LRP10, SHKBP1, MIB2, SPATA31C1, MOB3A, DGCR8, NPRL3, GARIN6, RAB11B, GOLGA6L2, TMEM184A, FMNL1, CSNK1G2, NATD1, LMTK3,
GARIN5B, PTOV1, LILRA6, PITPNM1, CCDC196, SCAF1, ZCCHC13, ZYX, MARK4, LRFN4, PRM2, PAK4, PRKD2, RAB11FIP3, NSUN4, GMIP, DNAJC4, MSLNL, PALM, RNF44, ZNF746, GIT1, PPP1R9B, MAP3K12, CCDC187,
SPZ1, SPATA31D5P, SPATA31F1, PROCA1, REXO1, MAPK3, CCDC9, CSF3R, NCF1, TNFRSF10C, ISG20L2, SAP25, E4F1, FAM187B, TLE3, RILPL1, PDIA6, PDZD4, PIGQ, ZBTB47, LMTK1, ZMIZ2, TSLIG3C, RXRA, NCF1C,
ATN1, MEIOC, CHFR, LILRB3, MIDN, ATG16L2, GOLGA6L10, H1-7, ZNF513, NPIPB4, G3BP1, GTF2IP12, VASP, GPSM3, ABCA7, SPHK2, GRINA, GOLGA6B, ZNF628, TRIM46, C2CD2L, ODF1, ZNF358, SLC27A1, HDAC10,
PACS1, TESK1, PRM3, CARD14, TPD52L3, MAP7D1, UBQLNL, ANKRD13B, NTNG2, KIF2B, FAM186A, FRAT1, PAQR4, HSPD1, RNF151, GOLGA6L3P, CCDC54, CFP, SH3GLB2, HLA-F, ZDHHC19, PPFIA3, WIZ, KLHDC4, MAP2K2,
TMEM175, BICRA, ICAM3, C5AR1, NCKAP5L, TBC1D17, EFHD2, WBP2, RUNDC3A, SPATA31A1, ACAP1, PPP1R37, HOMER2P2, KDM4B, GRK6, RGS22, ZDHHC24, SGSM2, CABS1, ADAM8, MEX3D, SIRPB2, ZNF444, SYMPK, ZNF446,
NFIC, DNAJB8, GARIN3, ACAP3, CCDC188, PACS2, NADK, FNDC8, MCRIP2, ZNF785, SPATA31C2, FHIP2B, OPRL1, IFITM2, MLLT1, XPO6, ORAI2, PRR12, GOLGA6L6, TMCO5B, RTP5, P2RY11, GOLGA6L5P, CYTH4, PRAM1

Transcription factor: ZNF213 (zinc finger protein 213)
